CMGC kinase families
Homo sapiens, HGNC gene groups

References: PMID:12471243, PMID:37568654.

Identifier: HGNC group 3421
Child terms with annotated genes: CDC like kinases (CLK) (4); Cyclin dependent kinases (CDK) (21); Mitogen-activated protein kinases (MAPK) (14); Glycogen synthase kinase 3 family (GSK3) (2); Homeodomain interacting protein kinase family (HIPK) (4); CILK1, MAK, MOK protein kinase family (3); SRSF protein kinase family (SRPK) (3); Dual-specificity tyrosine-regulated kinase family (DYRK) (5); Cyclin dependent kinase like family (CDKL) (5)

CDC like kinases (CLK) (4):
- CLK1 (CDC like kinase 1)
- CLK2 (CDC like kinase 2)
- CLK3 (CDC like kinase 3)
- CLK4 (CDC like kinase 4)

Cyclin dependent kinases (CDK) (21):
- CDK11B (cyclin dependent kinase 11B)
- CDK4 (cyclin dependent kinase 4)
- CDK8 (cyclin dependent kinase 8)
- CDK5 (cyclin dependent kinase 5)
- CDK17 (cyclin dependent kinase 17)
- CDK3 (cyclin dependent kinase 3)
- CDK15 (cyclin dependent kinase 15)
- CDK19 (cyclin dependent kinase 19)
- CDK18 (cyclin dependent kinase 18)
- CDK9 (cyclin dependent kinase 9)
- CDK7 (cyclin dependent kinase 7)
- CDK11A (cyclin dependent kinase 11A)
- CDK6 (cyclin dependent kinase 6)
- CDK12 (cyclin dependent kinase 12)
- CDK1 (cyclin dependent kinase 1)
- CDK10 (cyclin dependent kinase 10)
- CDK20 (cyclin dependent kinase 20)
- CDK2 (cyclin dependent kinase 2)
- CDK16 (cyclin dependent kinase 16)
- CDK14 (cyclin dependent kinase 14)
- CDK13 (cyclin dependent kinase 13)

Mitogen-activated protein kinases (MAPK) (14):
MAPK7 MAPK1 NLK MAPK3 MAPK11 MAPK14 MAPK8 MAPK13 MAPK12 MAPK6 MAPK15 MAPK4 MAPK10 MAPK9

Glycogen synthase kinase 3 family (GSK3) (2):
- GSK3A (glycogen synthase kinase 3 alpha)
- GSK3B (glycogen synthase kinase 3 beta)

Homeodomain interacting protein kinase family (HIPK) (4):
- HIPK1 (homeodomain interacting protein kinase 1)
- HIPK2 (homeodomain interacting protein kinase 2)
- HIPK3 (homeodomain interacting protein kinase 3)
- HIPK4 (homeodomain interacting protein kinase 4)

CILK1, MAK, MOK protein kinase family (3):
- MAK (male germ cell associated kinase)
- MOK (MOK protein kinase)
- CILK1 (ciliogenesis associated kinase 1)

SRSF protein kinase family (SRPK) (3):
- SRPK1 (SRSF protein kinase 1)
- SRPK2 (SRSF protein kinase 2)
- SRPK3 (SRSF protein kinase 3)

Dual-specificity tyrosine-regulated kinase family (DYRK) (5):
DYRK1A, DYRK1B, DYRK2, DYRK3, DYRK4

Cyclin dependent kinase like family (CDKL) (5):
CDKL2, CDKL1, CDKL5, CDKL4, CDKL3
